Organism: Homo sapiens
Source: Probes & Drugs

Targets (5):
- HTR2B (5-hydroxytryptamine receptor 2B): biochemical pActivity 7.17
- HTR1A (5-hydroxytryptamine receptor 1A): biochemical pActivity 6.3
- HTR2C (5-hydroxytryptamine receptor 2C): cellular pActivity 8.0
- HTR2A (5-hydroxytryptamine receptor 2A): biochemical pActivity 6.44
- HTR6 (5-hydroxytryptamine receptor 6): biochemical pActivity 6.55

Compound: PF-4479745
